# Glutamate Metabolism

Organism: Rattus norvegicus
Source: PathWhiz, Enrichment Map gene sets
Note: members projected from human orthologs

Genes (19):
- Abat (4-aminobutyrate aminotransferase)
- Aldh5a1 (aldehyde dehydrogenase 5 family, member A1)
- Cad (carbamoyl-phosphate synthetase 2, aspartate transcarbamylase, and dihydroorotase)
- Cps1 (carbamoyl-phosphate synthase 1)
- Gad1 (glutamate decarboxylase 1)
- Gclc (glutamate-cysteine ligase, catalytic subunit)
- Gclm (glutamate cysteine ligase, modifier subunit)
- Gfpt1 (glutamine fructose-6-phosphate transaminase 1)
- Gls2 (glutaminase 2)
- Glud1 (glutamate dehydrogenase 1)
- Gmps (guanosine monophosphate synthase)
- Gnpnat1 (glucosamine-phosphate N-acetyltransferase 1)
- Got2 (glutamic-oxaloacetic transaminase 2)
- Gpt (glutamic--pyruvic transaminase)
- Gsr (glutathione-disulfide reductase)
- Gss (glutathione synthetase)
- Nagk (N-acetylglucosamine kinase)
- Ppat (phosphoribosyl pyrophosphate amidotransferase)
- Qars1 (glutaminyl-tRNA synthetase 1)

Identifier: PW000003
